Organism: Danio rerio
Source: Alliance of Genome Resources disease annotations
Evidence codes: IEA electronic annotation

Associated genes (1):
- cfap91 (cilia and flagella associated protein 91): implicated via orthology, IEA based on CFAP91 (Hsa)

Disease: spermatogenic failure 51
A spermatogenic failure characterized by severe asthenoteratozoospermia with multiple morphologic abnormalities of the flagella resulting in reduced to absent motility that has material basis in homozygous or compound heterozygous mutation in the CFAP91 gene on chromosome 3q13.33.
Identifier: DOID:0112273
Synonyms: CFAP91-related condition; SPGF51
Parent terms: is a autosomal recessive disease; is a spermatogenic failure
